Gene list: Neural_plate
Species: Homo sapiens
Database: Enrichr library Jensen TISSUES
Set type: genes or proteins expressed in a tissue or cell type
Resource: http://tissues.jensenlab.org/

Genes (23):
TLCD1, TBX6, HESX1, FOXD4, BARHL2, H3BSR4, OTX1, KCTD15, WNT8B, ZIC5, GBX1, NES, ZIC1, GMNN, OVOL2, MEIS3, SIX4, PRICKLE3, SP5, ZIC2, IRX6, FOXD4L1, SHROOM3
